GO term: positive regulation of catabolic process
Species: Rattus norvegicus
Database: Gene Ontology annotations
Description: Any process that activates or increases the frequency, rate or extent of the chemical reactions and pathways resulting in the breakdown of substances.
Identifier: GO:0009896
Synonyms: positive regulation of breakdown; positive regulation of catabolism; positive regulation of degradation; up regulation of catabolic process; up-regulation of catabolic process; upregulation of catabolic process
Parent terms: is a positive regulation of metabolic process; is a regulation of catabolic process
Regulates: positively regulates catabolic process
Child terms with annotated genes: positive regulation of mitochondrial RNA catabolic process (3); positive regulation of autophagy (175); positive regulation of nucleotide catabolic process (24); positive regulation of protein catabolic process (224); positive regulation of glycogen catabolic process (7); RNA destabilization (176); positive regulation of lipid catabolic process (38); positive regulation of mRNA catabolic process (185); positive regulation of collagen catabolic process (2); positive regulation of tRNA catabolic process (1); positive regulation of ornithine catabolic process (1); positive regulation of hydrogen peroxide catabolic process (2); positive regulation of DNA catabolic process (8); positive regulation of glucose catabolic process to lactate via pyruvate (2); positive regulation of miRNA catabolic process (5); positive regulation of receptor catabolic process (9)
Aspect: biological process
Further genes annotated only to more specific terms: 640
Evidence codes: IEA electronic annotation

Genes annotated directly: involved in, IEA (6):
- AABR07001519.1
- Ldlr (low density lipoprotein receptor)
- Prkn (parkin RBR E3 ubiquitin protein ligase)
- Trim32 (tripartite motif-containing 32)
- Atg7 (autophagy related 7)
- Itch (itchy E3 ubiquitin protein ligase)
